Organism: Mus musculus
Source: Enrichr library WikiPathways 2016
Set type: genes taking part in a curated pathway
Resource: http://www.wikipathways.org/index.php/Download_Pathways

Genes (14):
Hdc Dbh Chat Maoa Gad1 Gad2 Pnmt Comt Ddc Ache Tph1 Th Pah Aanat

Gene list: Biogenic Amine Synthesis Mus musculus WP522
